Disease: Nervous System Trauma
Species: Rattus norvegicus
Database: Rat Genome Database disease ontology annotations
Description: Traumatic injuries to the brain, cranial nerves, spinal cord, autonomic nervous system, or neuromuscular system, including iatrogenic injuries induced by surgical procedures.
Identifier: DOID:9006062
Synonyms: axonotmeses; Axonotmesis; Craniocervical Injuries; Craniocervical Injury; Nervous System Injuries; Nervous System Injury
Parent terms: is a nervous system disease; is a Wounds and Injuries
Child terms with annotated genes: Spinal Cord Injuries (292); Peripheral Nerve Injuries (43); Cerebrovascular Trauma (74); Craniocerebral Trauma (379)
Further genes annotated only to more specific terms: 612
Evidence codes: IDA direct assay; IEP expression pattern; ISO sequence orthology

Genes annotated directly (5):
- Nos1 (nitric oxide synthase 1): ISO from CTD PMID:10531423
- Spp1 (secreted phosphoprotein 1): IDA PMID:15625076
- P2rx3 (purinergic receptor P2X 3): ISO from CTD PMID:24136739
- Stat1 (signal transducer and activator of transcription 1): IDA PMID:17097800
- Grin2b (glutamate ionotropic receptor NMDA type subunit 2B): IEP PMID:20079352
